Organism: Danio rerio
Source: Gene Ontology annotations
Aspect: biological process
Evidence codes: IBA biological aspect of ancestor

Genes annotated directly (2):
- zdhhc2 (zDHHC palmitoyltransferase 2): involved in, IBA
- zdhhc20a (zDHHC palmitoyltransferase 20a): involved in, IBA

Further genes annotated to more specific terms (3):
- atp6v1g1 (ATPase H+ transporting V1 subunit G1)
- atp6v1h (ATPase H+ transporting V1 subunit H)
- clcn3 (Cl-/H+ antiporter 3)

GO term: synaptic vesicle maturation
Steps required to form an initiated synaptic vesicle into a fully formed and transmissible synaptic vesicle.
Identifier: GO:0016188
Parent terms: is a vesicle organization; is a developmental maturation
Child terms with annotated genes: synaptic vesicle lumen acidification (3)
